Organism: Homo sapiens
Source: Harmonizome dataset GO Biological Process Annotations 2015
Set type: biological process

Genes (11):
- SCARB1 (scavenger receptor class B member 1)
- TCF7L2 (transcription factor 7 like 2)
- LDLR (low density lipoprotein receptor)
- SREBF1 (sterol regulatory element binding transcription factor 1)
- GPLD1 (glycosylphosphatidylinositol specific phospholipase D1)
- NR1H3 (nuclear receptor subfamily 1 group H member 3)
- PLIN5 (perilipin 5)
- ACSL6 (acyl-CoA synthetase long chain family member 6)
- CTDNEP1 (CTD nuclear envelope phosphatase 1)
- CNEP1R1 (CTD nuclear envelope phosphatase 1 regulatory subunit 1)
- NR1H2 (nuclear receptor subfamily 1 group H member 2)

Set: positive regulation of triglyceride biosynthetic process
Any process that increases the rate, frequency, or extent of triglyceride biosynthesis. Triglyceride biosynthesis is the collection of chemical reactions and pathways resulting in the formation of triglyceride, any triester of glycerol. (Gene Ontology, GO_0010867)
Link: http://amigo.geneontology.org/amigo/term/GO:0010867
